Organism: Homo sapiens
Source: Enrichr library Rummagene transcription factors
Set type: gene sets mined from supplementary tables of open-access papers
Resource: https://rummagene.com/

Genes (33):
TCF21, SOD2, HLA-DQA1, AKR1C4, CYP27B1, AKR1C1, VCAM1, IL13RA2, PTGES, PIN1, GCLC, SVIL, CLU, CXCL1, CASP1, AKR1C2, RAD9A, CXCL2, AQP9, GATA3, MYB, CEBPD, CXCL3, NCAM1, HLA-DQA2,
AR, CDO1, REL, WNT2B, NFKB2, CD40LG, AKR1C3, CCL17

Gene set: PMC2705386-1755-8794-2-24.nxml--AR AR
Study: PMC2705386
